# negative regulation of blood circulation

Organism: Homo sapiens
Source: miEAA, miRPathDB GO Biological process mature

microRNAs (4):
hsa-miR-126-3p, hsa-miR-127-3p, hsa-miR-135a-5p, hsa-miR-26a-5p
